Organism: Canis lupus familiaris
Source: Gene Ontology annotations
Aspect: biological process
Evidence codes: IBA biological aspect of ancestor; IEA electronic annotation

Genes annotated directly (3):
- LATS1 (large tumor suppressor kinase 1): involved in, IEA
- TOP2A (DNA topoisomerase II alpha): involved in, IEA
- TOP2B (DNA topoisomerase II beta): involved in, IBA; IEA

Further genes annotated to more specific terms (107):
- A0A8I3MVX6
- A0A8I3NMS6
- A0A8I3PB01
- A0A8I3PE27
- A0A8I3S0P2
- AAAS (aladin WD repeat nucleoporin)
- ABRAXAS1 (abraxas 1, BRCA1 A complex subunit)
- ABRAXAS2 (abraxas 2, BRISC complex subunit)
- AKAP8 (A-kinase anchoring protein 8)
- ANKRD53 (ankyrin repeat domain 53)
- ARHGEF10 (Rho guanine nucleotide exchange factor 10)
- CCDC61 (coiled-coil domain containing 61)
- CCDC66 (coiled-coil domain containing 66)
- CCNB1 (cyclin B1)
- CDCA5 (cell division cycle associated 5)
- CDCA8 (cell division cycle associated 8)
- CENPA (centromere protein A)
- CENPC (centromere protein C)
- CENPE (centromere protein E)
- CENPI (centromere protein I)
- CENPK (centromere protein K)
- CHAMP1 (chromosome alignment maintaining phosphoprotein 1)
- CHEK2 (checkpoint kinase 2)
- CHMP1A (charged multivesicular body protein 1A)
- CHMP2A (charged multivesicular body protein 2A)
- CHMP2B (charged multivesicular body protein 2B)
- CHMP3 (charged multivesicular body protein 3)
- CHMP4A (charged multivesicular body protein 4A)
- CHMP4C (charged multivesicular body protein 4C)
- CHMP7 (charged multivesicular body protein 7)
- CLASP1 (cytoplasmic linker associated protein 1)
- CLASP2 (cytoplasmic linker associated protein 2)
- EML4 (EMAP like 4)
- INO80 (INO80 complex ATPase subunit)
- KATNB1 (katanin regulatory subunit B1)
- KIF11 (kinesin family member 11)
- KIF14 (kinesin family member 14)
- KIF18A (kinesin family member 18A)
- KIF18B (kinesin family member 18B)
- KIF20A (kinesin family member 20A)
- KIF20B (kinesin family member 20B)
- KIF22 (kinesin family member 22)
- KIF23 (kinesin family member 23)
- KIF2C (kinesin family member 2C)
- KIF3B (kinesin family member 3B)
- KIF4A (kinesin family member 4A)
- KIFC1 (kinesin family member C1)
- KLHL22 (kelch like family member 22)
- KNTC1 (kinetochore associated 1)
- LOC100683373 (nucleolar and spindle-associated protein 1-like)
- LOC100684931
- LOC100687713 (BUB3-interacting and GLEBS motif-containing protein ZNF207)
- LOC102154136 (protein MIS12 homolog)
- LOC119864915 (nucleolar and spindle-associated protein 1-like)
- LOC119868166 (nucleolar and spindle-associated protein 1-like)
- LOC487020 (G2/mitotic-specific cyclin-B1-like)
- LOC612779 (histone H3.3A-like)
- MAD1L1 (mitotic arrest deficient 1 like 1)
- MAP10 (microtubule associated protein 10)
- MAP9 (microtubule associated protein 9)
- MIS12 (MIS12 kinetochore complex component)
- MISP (mitotic spindle positioning)
- MZT1 (mitotic spindle organizing protein 1)
- NCAPD2 (non-SMC condensin I complex subunit D2)
- NCAPD3 (non-SMC condensin II complex subunit D3)
- NCAPG (non-SMC condensin I complex subunit G)
- NCAPG2 (non-SMC condensin II complex subunit G2)
- NCAPH (non-SMC condensin I complex subunit H)
- NCAPH2 (non-SMC condensin II complex subunit H2)
- NDC80 (NDC80 kinetochore complex component)
- NIPBL (NIPBL cohesin loading factor)
- NSL1 (NSL1 component of MIS12 kinetochore complex)
- NUDC (nuclear distribution C, dynein complex regulator)
- NUF2 (NUF2 component of NDC80 kinetochore complex)
- NUP62 (nucleoporin 62)
- PHF13 (PHD finger protein 13)
- PIBF1 (progesterone immunomodulatory binding factor 1)
- PLK1 (polo like kinase 1)
- PRC1 (protein regulator of cytokinesis 1)
- PRICKLE1 (prickle planar cell polarity protein 1)
- PSRC1 (proline and serine rich coiled-coil 1)
- RAB11A (RAB11A, member RAS oncogene family)
- RACGAP1 (Rac GTPase activating protein 1)
- RAN (RAN, member RAS oncogene family)
- RRS1 (ribosome biogenesis regulator 1 homolog)
- SEH1L (SEH1 like nucleoporin)
- SKA3 (spindle and kinetochore associated complex subunit 3)
- SMC1A (structural maintenance of chromosomes 1A)
- SMC2 (structural maintenance of chromosomes 2)
- SMC3 (structural maintenance of chromosomes 3)
- SMC4 (structural maintenance of chromosomes 4)
- SPAG5 (sperm associated antigen 5)
- SPDL1 (spindle apparatus coiled-coil protein 1)
- SPICE1 (spindle and centriole associated protein 1)
- STAG2 (STAG2 cohesin complex component)
- TEX14 (testis expressed 14, intercellular bridge forming factor)
- TPX2 (TPX2 microtubule nucleation factor)
- TTN (titin)
- TUBG1 (tubulin, gamma 1)
- TUBG2
- UHRF1 (ubiquitin like with PHD and ring finger domains 1)
- VPS4A (vacuolar protein sorting 4 homolog A)
- WAPL (WAPL cohesin release factor)
- WRAP73 (WD repeat containing, antisense to TP73)
- ZNF207 (zinc finger protein 207)
- ZW10 (zw10 kinetochore protein)
- ZWINT (ZW10 interacting kinetochore protein)

GO term: sister chromatid segregation
The cell cycle process in which sister chromatids are organized and then physically separated and apportioned to two or more sets.
Identifier: GO:0000819
Parent terms: is a chromosome organization; is a nuclear chromosome segregation
Child terms with annotated genes: mitotic sister chromatid segregation (107); sister chromatid biorientation (1)
